Organism: Homo sapiens
Source: Harmonizome dataset Pathway Commons Protein-Protein Interactions
Set type: interacting protein
Association: protein-protein associations from low-throughput or high-throughput protein-protein interaction data
Measurement: association by data aggregation

Genes (76):
- ABCC3 (ATP binding cassette subfamily C member 3)
- ABHD16A (abhydrolase domain containing 16A, phospholipase)
- ACER3 (alkaline ceramidase 3)
- ACO2 (aconitase 2)
- ACTG1 (actin gamma 1)
- ACTG2 (actin gamma 2, smooth muscle)
- AGR2 (anterior gradient 2, protein disulphide isomerase family member)
- AIFM1 (apoptosis inducing factor mitochondria associated 1)
- ALDOA (aldolase, fructose-bisphosphate A)
- ANXA2 (annexin A2)
- ANXA6 (annexin A6)
- APRT (adenine phosphoribosyltransferase)
- ARAF (A-Raf proto-oncogene, serine/threonine kinase)
- ASS1 (argininosuccinate synthase 1)
- CAB39L (calcium binding protein 39 like)
- CAPN5 (calpain 5)
- CKAP4 (cytoskeleton associated protein 4)
- CKB (creatine kinase B)
- CLIC1 (CLIC family member 1)
- COPA (coat protein complex I subunit alpha)
- CTSB (cathepsin B)
- CUTA (cutA divalent cation tolerance homolog)
- DDX47 (DEAD-box helicase 47)
- DES (desmin)
- EEF1G (eukaryotic translation elongation factor 1 gamma)
- EEF2 (eukaryotic translation elongation factor 2)
- EIF2A (eukaryotic translation initiation factor 2A)
- ELP6 (elongator acetyltransferase complex subunit 6)
- EXOC3 (exocyst complex component 3)
- FBXO32 (F-box protein 32)
- FLNB (filamin B)
- FLNC (filamin C)
- GABARAP (GABA type A receptor-associated protein)
- GSTP1 (glutathione S-transferase pi 1)
- HSD17B3 (hydroxysteroid 17-beta dehydrogenase 3)
- IGKC (immunoglobulin kappa constant)
- IL20RA (interleukin 20 receptor subunit alpha)
- LGALS4 (galectin 4)
- MAP2K6 (mitogen-activated protein kinase kinase 6)
- MLH1 (mutL homolog 1)
- MUC2 (mucin 2, oligomeric mucus/gel-forming)
- MYL6 (myosin light chain 6)
- NCF4 (neutrophil cytosolic factor 4)
- NDFIP2 (Nedd4 family interacting protein 2)
- NDRG1 (N-myc downstream regulated 1)
- NDUFS8 (NADH:ubiquinone oxidoreductase core subunit S8)
- NONO (non-POU domain containing octamer binding)
- NT5C3B (5'-nucleotidase, cytosolic IIIB)
- PARP12 (poly(ADP-ribose) polymerase family member 12)
- PARVA (parvin alpha)
- PLPP2 (phospholipid phosphatase 2)
- PMS2 (PMS1 homolog 2, mismatch repair system component)
- PTGDS (prostaglandin D2 synthase)
- PTP4A2 (protein tyrosine phosphatase 4A2)
- PTPRH (protein tyrosine phosphatase receptor type H)
- RAD23B (RAD23 nucleotide excision repair protein B)
- RAPGEFL1 (Rap guanine nucleotide exchange factor like 1)
- RPS16 (ribosomal protein S16)
- RPS2 (ribosomal protein S2)
- RPS5 (ribosomal protein S5)
- RRBP1 (ribosome binding protein 1)
- SEC61A1 (SEC61 translocon subunit alpha 1)
- SELENBP1 (selenium binding protein 1)
- SERPINF1 (serpin family F member 1)
- SLC25A23 (solute carrier family 25 member 23)
- SPTAN1 (spectrin alpha, non-erythrocytic 1)
- SQSTM1 (sequestosome 1)
- STAP2 (signal transducing adaptor family member 2)
- TAGLN (transgelin)
- TMSB4X (thymosin beta 4 X-linked)
- TPRG1L (tumor protein p63 regulated 1 like)
- TRIM23 (tripartite motif containing 23)
- TXN2 (thioredoxin 2)
- VAMP8 (vesicle associated membrane protein 8)
- VPS51 (VPS51 subunit of GARP complex)
- ZER1 (zyg-11 related cell cycle regulator)

Gene set: FCGBP
Fc fragment of IgG binding protein.  (NCBI Entrez Gene Database, 8857)
Link: http://www.ncbi.nlm.nih.gov/gene/8857
